PMPCB
Homo sapiens, Harmonizome dataset Pathway Commons Protein-Protein Interactions

peptidase (mitochondrial processing) beta. This gene is a member of the peptidase M16 family and encodes a protein with a zinc-binding motif. This protein is located in the mitochondrial matrix and catalyzes the cleavage of the leader peptides of precursor proteins newly imported into the mitochondria, though it only functions as part of a heterodimeric complex. [provided by RefSeq, Jul 2008] (NCBI Entrez Gene Database, 9512)

Link: http://www.ncbi.nlm.nih.gov/gene/9512
Set type: interacting protein
Association: protein-protein associations from low-throughput or high-throughput protein-protein interaction data
Measurement: association by data aggregation

Genes (246):
AARS2, AASS, ABCB7, ACAD9, ACADVL, ACOT9, AFG3L2, AGK, AIFM1, ALDH18A1, ALDH1B1, ALDH1L2, ALDH2, AP2M1, ATAD3A, ATAD3B, ATP5F1A, ATP5F1B, ATP5F1C, ATP5MC1, ATP5MG, ATP5PB, ATP5PD, C1QBP, CHCHD1,
CLPX, COQ2, COQ8A, COX4I1, CPT2, DAP3, DBT, DDX28, DHX30, DLD, DNAJA3, DNAJC19, ECH1, ECI1, ERAL1, ERLIN2, ETFA, FARS2, FASTKD1, FASTKD2, FLAD1, FXN, GADD45GIP1, GLDC, GLUD1,
GRPEL1, GRPEL2, GRSF1, GTPBP10, HADHA, HARS2, HDHD5, HK1, HNRNPDL, HSCB, HSD17B10, HSPA1B, HSPA9, HSPD1, IGF2BP2, IMMT, ISCA1, JPT1, KARS1, LDHD, LETM1, LONP1, LRPPRC, MALSU1, MARK3,
MAX, MCAT, MCCC2, MCU, MDM2, ME2, METTL17, MMAB, MMUT, MOV10, MRM1, MRM3, MRPL1, MRPL10, MRPL11, MRPL12, MRPL13, MRPL14, MRPL15, MRPL16, MRPL17, MRPL18, MRPL19, MRPL2, MRPL20,
MRPL21, MRPL22, MRPL24, MRPL27, MRPL28, MRPL3, MRPL32, MRPL37, MRPL39, MRPL4, MRPL40, MRPL41, MRPL43, MRPL44, MRPL46, MRPL47, MRPL48, MRPL49, MRPL50, MRPL51, MRPL54, MRPL55, MRPL58, MRPL9, MRPS10,
MRPS11, MRPS14, MRPS15, MRPS16, MRPS17, MRPS18A, MRPS18B, MRPS2, MRPS21, MRPS22, MRPS23, MRPS24, MRPS25, MRPS26, MRPS27, MRPS28, MRPS30, MRPS31, MRPS34, MRPS35, MRPS5, MRPS6, MRPS7, MRPS9, MRRF,
MTG1, MTIF2, MTPAP, MTRES1, MYC, NDUFA13, NDUFA9, NDUFAF3, NDUFS1, NDUFS2, NDUFS3, NDUFS8, NDUFV1, NEDD8, NGRN, NIPSNAP1, NME4, NOA1, NSUN4, OAT, OXA1L, PAM16, PARS2, PCCB, PDK3,
PGAM5, PHB1, PHB2, PMPCA, PNPT1, POLDIP2, POLRMT, PRDX4, PRDX5, PRORP, PTCD1, PTCD3, PUS1, PUSL1, PYCR2, RARS2, RBFA, RCC1L, RPA2, RPUSD3, RPUSD4, SARS2, SDHA, SFXN1, SHMT2,
SLC25A1, SLC25A10, SLC25A11, SLC25A12, SLC25A13, SLC25A18, SLC25A3, SLC25A4, SLC25A5, SLC25A6, SLIRP, SSBP1, STOML2, SUCLA2, SUMO1, SUMO2, SUMO3, SUPV3L1, TAF1, TARS2, TEFM, TFAM, TFB1M, THNSL1, TIMM17A,
TIMM17B, TIMM21, TIMM23, TIMM44, TIMM50, TMLHE, TOP1, TRMT10C, TRUB2, TUFM, TWNK, UBC, UQCRC1, UQCRC2, UQCRFS1, VARS2, VDAC1, VDAC3, WTAP, YARS2, YME1L1
